Cell type: Natural killer (NK) cells, Large vessels
Species: Mus musculus
Database: singleCellBase
Papers: Cellular and Molecular Life Sciences
Tissue: Large vessels

Markers, PMID 32166394 (2):
Gzma, Nkg7
